microRNA set: negative regulation of RNA export from nucleus (GO:0046832)
Species: Homo sapiens
Database: miEAA, GO Annotations indirect mature

microRNAs (52):
- hsa-let-7b-5p
- hsa-miR-106b-3p
- hsa-miR-1180-3p
- hsa-miR-125a-3p
- hsa-miR-1285-3p
- hsa-miR-205-3p
- hsa-miR-218-5p
- hsa-miR-224-5p
- hsa-miR-23a-3p
- hsa-miR-26b-5p
- hsa-miR-30a-3p
- hsa-miR-30d-3p
- hsa-miR-30e-3p
- hsa-miR-3187-5p
- hsa-miR-330-3p
- hsa-miR-33a-3p
- hsa-miR-3663-3p
- hsa-miR-369-3p
- hsa-miR-370-5p
- hsa-miR-374a-5p
- hsa-miR-374b-5p
- hsa-miR-375-3p
- hsa-miR-378a-5p
- hsa-miR-378g
- hsa-miR-4307
- hsa-miR-4314
- hsa-miR-4328
- hsa-miR-4486
- hsa-miR-4524b-3p
- hsa-miR-4696
- hsa-miR-4760-3p
- hsa-miR-5189-5p
- hsa-miR-548c-3p
- hsa-miR-552-3p
- hsa-miR-5680
- hsa-miR-5692b
- hsa-miR-5692c
- hsa-miR-5696
- hsa-miR-579-3p
- hsa-miR-612
- hsa-miR-615-3p
- hsa-miR-6500-3p
- hsa-miR-664a-3p
- hsa-miR-664b-3p
- hsa-miR-668-3p
- hsa-miR-6721-5p
- hsa-miR-6860
- hsa-miR-6888-5p
- hsa-miR-744-5p
- hsa-miR-8081
- hsa-miR-93-5p
- hsa-miR-944
